Gene list: IgM immunoglobulin complex, circulating
Species: Homo sapiens
Database: Harmonizome dataset GO Cellular Component Annotations 2025
Description: A polymer of five or six IgM core units each composed of two identical immunoglobulin heavy chains of the IgM isotype and two identical immunoglobulin light chains, held together by disulfide bonds; the individual IgM core units are held together via disulfide bonds with a single J chain polypeptide acting as a bridge between two of the polymeric units. Circulating IgM is present in the extracellular space, in mucosal areas or other tissues, or in the blood or lymph. (Gene Ontology, GO_0071754)
Link: http://amigo.geneontology.org/amigo/term/GO:0071754
Set type: cellular component
Association: gene-cellular component associations from curated gene annotations
Measurement: association by literature curation

Genes (1):
- JCHAIN (joining chain of multimeric IgA and IgM)
